Organism: Mus musculus
Source: Enrichr library MGI Mammalian Phenotype 2017
Set type: genes associated with a phenotype

Genes (46):
- Acacb (acetyl-Coenzyme A carboxylase beta)
- Acot13 (acyl-CoA thioesterase 13)
- Adrb2 (adrenergic receptor, beta 2)
- Agpat2 (1-acylglycerol-3-phosphate O-acyltransferase 2)
- Agrp (agouti related neuropeptide)
- Akr1b10 (aldo-keto reductase family 1, member B10)
- Akt1 (Akt serine/threonine kinase 1)
- Angptl2 (angiopoietin-like 2)
- Ap4e1 (adaptor-related protein complex AP-4, epsilon 1)
- Bbs5 (Bardet-Biedl syndrome 5)
- Bsx (brain specific homeobox)
- Cbl (Cbl proto-oncogene)
- Ceacam1 (CEA cell adhesion molecule 1)
- Cpe (carboxypeptidase E)
- Fgl1 (fibrinogen-like protein 1)
- Foxo1 (forkhead box O1)
- Foxo6 (forkhead box O6)
- Fto (FTO alpha-ketoglutarate dependent dioxygenase)
- G0s2 (G0/G1 switch gene 2)
- Ghrl (ghrelin)
- Ghsr (growth hormone secretagogue receptor)
- Gnao1 (guanine nucleotide binding protein, alpha O)
- Gpr12 (G-protein coupled receptor 12)
- Hadh (hydroxyacyl-Coenzyme A dehydrogenase)
- Helz2 (helicase with zinc finger 2, transcriptional coactivator)
- Hipk2 (homeodomain interacting protein kinase 2)
- INS
- Lepr (leptin receptor)
- Mapk8ip1 (mitogen-activated protein kinase 8 interacting protein 1)
- Mchr1 (melanin-concentrating hormone receptor 1)
- Nfkb1 (nuclear factor of kappa light polypeptide gene enhancer in B cells 1, p105)
- Npy6r (neuropeptide Y receptor Y6)
- Pde10a (phosphodiesterase 10A)
- Pdyn (prodynorphin)
- Phf19 (PHD finger protein 19)
- Ppargc1a (peroxisome proliferative activated receptor, gamma, coactivator 1 alpha)
- Prmt3 (protein arginine N-methyltransferase 3)
- Sez6l (seizure related 6 homolog like)
- Sirt1 (sirtuin 1)
- Spop (speckle-type BTB/POZ protein)
- Tbc1d1 (TBC1 domain family, member 1)
- Tlr4 (toll-like receptor 4)
- Trim37 (tripartite motif-containing 37)
- Ube3c (ubiquitin protein ligase E3C)
- Usp22 (ubiquitin specific peptidase 22)
- Wsb2 (WD repeat and SOCS box-containing 2)

Gene set: MP:0010379 decreased respiratory quotient
